17724462-Table1
Homo sapiens, Harmonizome dataset GeneSigDB Published Gene Signatures

Study: PMID:17724462
Link: http://genesigdb.org/genesigdb/signaturedetail.jsp?signatureId=17724462-Table1
Set type: PubMedID
Association: gene-PubMedID associations by PubMedID of publication reporting gene signature
Measurement: association by data aggregation

Genes (39):
UNC45A, AGPAT4, DIRAS2, GPAM, TSPAN9, SENP3, KY, UHRF1, NANOS3, NMBR, DIP2A, TMEM250, LETM1, SPRY3, YAF2, NETO2, RAD51C, MAPK7, TRPV1, GRM8, NME4, ESR1, SLC66A3, CADPS2, LHFPL1,
RSPO2, EPN2, APOC4, IL23R, CDH13, USP46, PCDH10, GRIA2, MYH16, RPS6KC1, CYP2A6, COMMD5, OR13H1, DDIT4L
